Gene set: regulation of cellular localization
Species: Homo sapiens
Database: Harmonizome dataset GO Biological Process Annotations 2025
Description: Any process that modulates the frequency, rate or extent of a process in which a cell, a substance, or a cellular entity is transported to, or maintained in a specific location within or in the membrane of a cell. (Gene Ontology, GO_0060341)
Link: http://amigo.geneontology.org/amigo/term/GO:0060341
Set type: biological process
Association: gene-biological process associations from curated gene annotations
Measurement: association by literature curation

Genes (68):
ATCAY KRT5 TMEM231 NKX3-1 FKBP1A RACK1 AFDN RABGAP1L TRIM25 TRIM22 RAB14 DVL1 YWHAG CAMK2D CAMK1 CPAMD8 REEP6 KHDC3L TESK1 PPM1F TRIM67 FBXW7 STX6 TRIM5 KDM1A
NLRP5 PARD6A DVL3 KIAA1614 OOEP PLEKHM2 ITGB3 BORA REXO2 USP8 RAB9A STX10 GSN SLC26A4 SUMO1 INPPL1 PICALM RSL1D1 ADCYAP1 INS VPS4A WDPCP TPR PARD6G MMD
DZIP1L DNAJB6 CSNK1E WWC1 MAPK8 METAP2 PARD6B MMD2 UFL1 HSP90AA1 HSP90AB1 PARP1 GHRH DNAJB2 AAK1 TRIM17 REEP5 TRIM46
